GO0007204 elevation of cytosolic calcium ion concentration
Mus musculus, miEAA, miRWalk GO mature

microRNAs (21):
- mmu-miR-223-3p
- mmu-miR-324-3p
- mmu-miR-425-5p
- mmu-miR-17-5p
- mmu-miR-340-5p
- mmu-miR-15a-5p
- mmu-miR-34b-5p
- mmu-miR-301b-3p
- mmu-miR-362-5p
- mmu-miR-24-3p
- mmu-miR-375-3p
- mmu-miR-124-3p
- mmu-miR-122-5p
- mmu-miR-149-5p
- mmu-miR-7b-5p
- mmu-miR-297a-5p
- mmu-miR-26a-5p
- mmu-miR-30e-5p
- mmu-miR-219a-5p
- mmu-miR-19b-3p
- mmu-miR-181a-5p
